Organism: Mus musculus
Source: Enrichr library MGI Mammalian Phenotype Level 4 2024
Set type: genes associated with a phenotype
Resource: http://www.informatics.jax.org/

Genes (16):
Ank, Chsy1, Col1a1, Fgr, Mefv, Mmp14, Mmp2, Mmp3, Papss2, Pdcd1, Plat, Zfp36, Sod3, Tia1, Tnf, Zap70

Gene list: Arthritis MP:0002993
